Organism: Caenorhabditis elegans
Source: WormCat

Genes (8):
exoc-7, exoc-8, sec-10, sec-15, sec-3, sec-5, sec-6, sec-8

Category: Trafficking: exocyst
